GO term: negative regulation of interleukin-17-mediated signaling pathway
Species: Gallus gallus
Database: Gene Ontology annotations
Description: Any process that stops, prevents or reduces the frequency, rate or extent of interleukin-17-mediated signaling pathway.
Identifier: GO:1903882
Synonyms: down regulation of IL-17-mediated signaling pathway; down regulation of IL-17-mediated signalling pathway; down regulation of interleukin-17-mediated signaling pathway; down regulation of interleukin-17-mediated signalling pathway; down-regulation of IL-17-mediated signaling pathway; down-regulation of IL-17-mediated signalling pathway
Parent terms: is a negative regulation of cytokine-mediated signaling pathway; is a regulation of interleukin-17-mediated signaling pathway
Regulates: negatively regulates interleukin-17-mediated signaling pathway
Aspect: biological process
Evidence codes: IEA electronic annotation

Genes annotated directly (1):
- USP25 (ubiquitin specific peptidase 25): involved in, IEA
